microRNA set: ATPase binding (GO:0051117)
Species: Rattus norvegicus
Database: miEAA, GO Annotations indirect mature

microRNAs (8):
- rno-miR-124-3p
- rno-miR-132-3p
- rno-miR-135a-5p
- rno-miR-139-5p
- rno-miR-151-5p
- rno-miR-378a-3p
- rno-miR-450a-5p
- rno-miR-499-5p
